Decreased unswitched memory B cell proportion
Homo sapiens, Human Phenotype Ontology gene annotations

Abnormal reduction of the unswitched memory B cell subpopulation, commonly characterized as CD27+IgM+, measured as percentage of total B cells in the blood, compared to a reference range for a given sex and age-group.

Identifier: HP:0032126
Synonyms: Decreased proportion of non-class-switched memory B cells; Decreased proportion of unswitched memory B cells; Reduced proportion of unswitched memory B cells
Parent terms: is a Decreased memory B cell proportion; is a Abnormal unswitched memory B cell proportion

Genes with this phenotype in their diseases (2):
- IKZF2 (IKAROS family zinc finger 2): immunodysregulation with variable immunodeficiency and autoimmunity (OMIM:621233, 1/2)
- POLD3 (DNA polymerase delta 3, accessory subunit): immunodeficiency 122 (OMIM:620869, 1/1)
